GO term: response to fatty acid
Species: Homo sapiens
Database: Gene Ontology annotations
Description: Any process that results in a change in state or activity of a cell or an organism (in terms of movement, secretion, enzyme production, gene expression, etc.) as a result of a fatty acid stimulus.
Identifier: GO:0070542
Parent terms: is a response to lipid; is a response to oxygen-containing compound
Child terms with annotated genes: response to jasmonic acid (4); response to oleic acid (4); response to linoleic acid (2); cellular response to fatty acid (40); response to lipoic acid (1); response to butyrate (3); response to arachidonate (4); response to ionomycin (5)
Aspect: biological process
Evidence codes: IBA biological aspect of ancestor; IDA direct assay; IEA electronic annotation; ISS sequence or structural similarity

Genes annotated directly (1):
- FFAR1 (free fatty acid receptor 1): involved in, IDA PMID:24130766; IBA; IEA

Genes annotated directly: involved in, ISS; IEA (5):
FOXO3, CD36, ILDR1, FOXO1, SOX9

Genes annotated directly: involved in, IEA (11):
- ALAD (aminolevulinate dehydratase)
- ASS1 (argininosuccinate synthase 1)
- CAT (catalase)
- FABP3 (fatty acid binding protein 3)
- GIPR (gastric inhibitory polypeptide receptor)
- HMGCS2 (3-hydroxy-3-methylglutaryl-CoA synthase 2)
- INSIG2 (insulin induced gene 2)
- PDX1 (pancreatic and duodenal homeobox 1)
- SREBF1 (sterol regulatory element binding transcription factor 1)
- TBXAS1 (thromboxane A synthase 1)
- UCP2 (uncoupling protein 2)

Further genes annotated to more specific terms (41):
PDK4, CCNB1, DGAT2, ZNF683, MIR92A1, FFAR3, CAV3, AKR1C1, PLCB1, PRKCD, AKR1C2, ZC3H12A, PID1, OR51E2, IRS1, E2F1, LPL, NR1H4, CLDN1, CD4, CREB1, PIK3CA, UCP1, KCNK10, CAMP,
CPS1, FFAR2, KCNK4, HES1, SMARCD1, PDK3, ACSL1, LDLR, PPP5C, AKR1C3, CPT1A, AKR1C4, EDN1, GLDC, JUND, KCNK2
